# regulation of mitotic metaphase/anaphase transition (GO:0030071)

Organism: Drosophila melanogaster
Source: FlyEnrichr library GO Biological Process 2018
Set type: genes annotated to a Gene Ontology biological process

Genes (14):
sgg Spindly Invadolysin vih Cdc16 tws Cdc23 APC7 Dhc64C ida APC4 rod lmgA CycA
